GO term: regulation of G1/S transition of mitotic cell cycle
Species: Drosophila melanogaster
Database: Gene Ontology annotations
Description: Any signaling pathway that modulates the activity of a cell cycle cyclin-dependent protein kinase to modulate the switch from G1 phase to S phase of the mitotic cell cycle.
Identifier: GO:2000045
Parent terms: is a regulation of mitotic cell cycle phase transition; is a regulation of cell cycle G1/S phase transition
Regulates: regulates G1/S transition of mitotic cell cycle
Child terms with annotated genes: positive regulation of G1/S transition of mitotic cell cycle (11); negative regulation of G1/S transition of mitotic cell cycle (15)
Aspect: biological process
Evidence codes: IBA biological aspect of ancestor; IMP mutant phenotype

Genes annotated directly (2):
- REG (Proteasome regulator gamma): involved in, IMP PMID:12662925; IBA
- Rae1 (Rae1): involved in, IMP PMID:14729268

Further genes annotated to more specific terms (25):
- Rbf (Retinoblastoma-family protein)
- Su(H) (Suppressor of Hairless)
- dap (dacapo)
- mir-10404-2 (mir-10404-2 stem loop)
- Egfr (Epidermal growth factor receptor)
- Mnn1 (Menin 1)
- mor (moira)
- Sos (Son of sevenless)
- brm (brahma)
- mir-10404-4 (mir-10404-4 stem loop)
- mir-10404-1 (mir-10404-1 stem loop)
- ci (cubitus interruptus)
- mir-10404-3 (mir-10404-3 stem loop)
- CycE (Cyclin E)
- mir-10404-5 (mir-10404-5 stem loop)
- smo (smoothened)
- Mad (Mothers against dpp)
- CHES-1-like (Checkpoint suppressor 1-like)
- CycG (Cyclin G)
- N (Notch)
- E2f2 (E2F transcription factor 2)
- B52 (B52)
- tefu (telomere fusion)
- CycD (Cyclin D)
- Rbf2 (Retinoblastoma-family protein 2)
